Pathway: Warburg Effect
Species: Homo sapiens
Database: SMPDB, Enrichment Map gene sets
Identifier: SMP0087270

Genes (43):
- ACO1 (aconitase 1)
- ACO2 (aconitase 2)
- ALDOB (aldolase, fructose-bisphosphate B)
- CS (citrate synthase)
- DLD (dihydrolipoamide dehydrogenase)
- DLST (dihydrolipoamide S-succinyltransferase)
- ENO1 (enolase 1)
- FH (fumarate hydratase)
- G6PD (glucose-6-phosphate dehydrogenase)
- GAPDH (glyceraldehyde-3-phosphate dehydrogenase)
- GLS2 (glutaminase 2)
- GLUD1 (glutamate dehydrogenase 1)
- GPI (glucose-6-phosphate isomerase)
- HK1 (hexokinase 1)
- IDH1 (isocitrate dehydrogenase (NADP(+)) 1)
- IDH3A (isocitrate dehydrogenase (NAD(+)) 3 catalytic subunit alpha)
- IDH3B (isocitrate dehydrogenase (NAD(+)) 3 non-catalytic subunit beta)
- IDH3G (isocitrate dehydrogenase (NAD(+)) 3 non-catalytic subunit gamma)
- MDH1 (malate dehydrogenase 1)
- MPC1 (mitochondrial pyruvate carrier 1)
- OGDH (oxoglutarate dehydrogenase)
- PC (pyruvate carboxylase)
- PDHA1 (pyruvate dehydrogenase E1 subunit alpha 1)
- PDHB (pyruvate dehydrogenase E1 subunit beta)
- PDHX (pyruvate dehydrogenase complex component X)
- PFKL (phosphofructokinase, liver type)
- PGAM2 (phosphoglycerate mutase 2)
- PGD (phosphogluconate dehydrogenase)
- PGK1 (phosphoglycerate kinase 1)
- PGLS (6-phosphogluconolactonase)
- PKM (pyruvate kinase M1/2)
- RPIA (ribose 5-phosphate isomerase A)
- SDHA (succinate dehydrogenase complex flavoprotein subunit A)
- SDHB (succinate dehydrogenase complex iron sulfur subunit B)
- SDHC (succinate dehydrogenase complex subunit C)
- SDHD (succinate dehydrogenase complex subunit D)
- SLC16A1 (solute carrier family 16 member 1)
- SLC1A5 (solute carrier family 1 member 5)
- SLC2A2 (solute carrier family 2 member 2)
- SUCLG1 (succinate-CoA ligase GDP/ADP-forming subunit alpha)
- SUCLG2 (succinate-CoA ligase GDP-forming subunit beta)
- TALDO1 (transaldolase 1)
- TKT (transketolase)
